# ZNF396 (zinc finger protein 396)

Organism: Homo sapiens
Source: ChEA3 tissue library, innate immunity
Content: genes co-expressed with the factor in samples of this tissue

Co-expressed genes (300):
ZNF383, DAND5, FAM221A, FOXL2NB, TSSC2, MRPS17P1, RP11-624J6.2, ZNF788P, CA5A, NOS1, PKD1L2, C6orf132, USHBP1, TRIM73, ANKS4B, RASSF6, PLPP2, GCNT3, NANOG, SPINK9, MORN3, TRIM72, RASEF, OPRD1, ALG14,
FBXL18, GGT6, CTD-2521M24.4, SPIRE2, RP11-307A17.2, CLEC3A, CCDC158, SACK1F, ABHD1, SLC35E3, CATSPERG, TCF23, GTF2IRD2, CCL16, POLN, RHD, SLC36A2, C6orf141, SHROOM4, ELAPOR1, ZNF829, IQANK1, RP11-586D19.1, CFAP221, RP11-111M22.2,
SLC27A5, LRRC2, KIR3DX1, AL354828.2, FUT1, STMND1, ZNF835, FAM74A4, GPLD1, ZNF556, FAM153B, TSPAN10, ZNF843, GABPB2, ZNF716, FBXO48, NPFFR1, C4orf36, IZUMO2, EFCAB11, ADIPOQ, C2orf81, CYP3A5, AC009060.1, SCNN1A,
HYKK, INMT, RPS6KA5, MYO15A, SLC28A2, SLC15A1, SMIM31, AL354828.1, SEC14L6, MSANTD1, ASPA, PRSS27, GYG2P1, DDX50P1, AC073333.1, ZNF321P, CFAP97D1, MANSC1, ADGRD2, AARD, LRRC57, PDE4C, WDR31, AC008686.1, PGM5P2,
HERC2P8, NKAP, TMEM116, AC110926.4, RBFOX3, AL023875.1, LRRC74B, SLC25A16, SAG, ZNF891, ZNF490, RP3-499B10.3, ZNF774, ZNF440, ANKRD30B, GREB1, CFAP74, ZBTB8B, CRX, ZNF7, ZNF674, HINFP, ZNF665, HERC2P5, KCNA7,
PTCHD1, FRMPD1, CYP4F8, MGAT4C, HMGB1P39, COX6B2, PRND, C8orf34, MYO3B, DNAJC22, SCRG1, ZNF850, LYPD5, SPATA4, XPNPEP3, PDZD7, TMEM213, ARHGAP28, C15orf40, ZBTB8A, BCL2L15, LRRC74BNL, APOBEC3D, EFCAB3, DENND2C,
KLRD1, ZNF493, AC111200.2, MCF2L2, KIF6, ZNF442, ABO, NFS1, TRAPPC2, SLC9A4, TMPRSS4, PCDHB1, AP002962.1, TSLIG3C, PTGES3L, RP11-583F2.1, BNIP3P28, ATP1A4, TMEM105, PCDHGA6, RP11-749H20.3, NEK5, CDH7, ZNF345, TYRO3,
CYB5R5, UNC13C, ZNF426, TPRXL, SLC52A1, ZNF527, KLB, CTC-543D15.1, GDPGP1, RP5-994D16.11, OR7D2, CA5B, ZNF726, ACSBG1, ADGRF1, MIXL1, ACSL6, EFCAB12, CCDC27, YIPF4, INGX, PNLIPRP1, MMS22L, PPP1R13L, ZNF585B,
TOGARAM2, CYP1A2, ZNF19, PPIAL4G, RP11-44D5.1, FUT2, CCNB3P1, PLIN5, NXNL2, CTRC, PGBD4, HSD17B2, RBM22P2, TMEM78, DEPDC4, AC004953.1, FAM228B, ZNF208, SLC19A4P, ZYG11A, ADAMTSL3, IYD, PCBD2, MPLKIP, ZNF486,
CHST6, MYCBPAP, SLC25A45, ATG10, AP006285.1, AP006285.2, ZNF578, DMAC2L, ZNF506, SCLY, GNRHR2, ZNF283, MS4A2, PSMD10P2, SLCO1A2, ATP8B3, PDE11A, LYRM7, ZNF273, SLC35D4, AL365202.1, ZNF483, WTIP, COL28A1, ZNF157,
EFCAB5, AC073065.3, TAF8, MEIOC, PXMP4, KCNJ14, AC008132.13, MARVELD2, Z97634.3, SFXN2, RP11-270M14.1, CCT6B, ZNF26, IGHVII-30-43, GSTO2, GADL1, RP11-154D6.2, CDH18, PIGB, CTCFL, C2CD3, LRAT, CHST12, FLJ42102, RP11-15G8.1,
CLDN4, TRAPPC3L, SPMIP5, SLFN12L, HNRNPA1P54, MYLK3, RPS20P22, ART4, LDB3, ETFBKMT, GUSBP2, NMNAT1, RP1-34L19.1, UBE2Q2P1, TRIM58, AP1S3, ZFP42, RP11-515E23.1, SLC6A4, TRIML2, CFAP69, CCDC122, AC131263.1, ZNF546, HTR1D
